# mesenchymal cell proliferation involved in lung development (GO:0060916)

Organism: Mus musculus
Source: miEAA, GO Annotations indirect mature

microRNAs (35):
- mmu-miR-1251-5p
- mmu-miR-126a-5p
- mmu-miR-15a-5p
- mmu-miR-17-5p
- mmu-miR-185-5p
- mmu-miR-190a-5p
- mmu-miR-1912-3p
- mmu-miR-1b-3p
- mmu-miR-200a-3p
- mmu-miR-203-5p
- mmu-miR-210-3p
- mmu-miR-212-5p
- mmu-miR-296-3p
- mmu-miR-3086-3p
- mmu-miR-3108-5p
- mmu-miR-324-3p
- mmu-miR-338-3p
- mmu-miR-340-5p
- mmu-miR-344d-3p
- mmu-miR-344e-3p
- mmu-miR-410-3p
- mmu-miR-425-5p
- mmu-miR-434-3p
- mmu-miR-466l-3p
- mmu-miR-494-3p
- mmu-miR-5046
- mmu-miR-5098
- mmu-miR-669a-3-3p
- mmu-miR-669a-3p
- mmu-miR-669o-3p
- mmu-miR-680
- mmu-miR-686
- mmu-miR-690
- mmu-miR-758-3p
- mmu-miR-9-5p
